negative regulation of inward rectifier potassium channel activity
Mus musculus, Gene Ontology annotations

Any process that stops, prevents or reduces the frequency, rate or extent of inward rectifier potassium channel activity.

Identifier: GO:1903609
Synonyms: down regulation of inward rectifier potassium channel activity; down regulation of Kir channel activity; down-regulation of inward rectifier potassium channel activity; down-regulation of Kir channel activity; downregulation of inward rectifier potassium channel activity; downregulation of Kir channel activity
Parent terms: is a negative regulation of voltage-gated potassium channel activity
Aspect: biological process
Evidence codes: ISO sequence orthology

Genes annotated directly (1):
- Snx27 (sorting nexin family member 27): involved in, ISO
